GO term: positive regulation of lymphocyte differentiation
Species: Canis lupus familiaris
Database: Gene Ontology annotations
Description: Any process that activates or increases the frequency, rate or extent of lymphocyte differentiation.
Identifier: GO:0045621
Synonyms: up regulation of lymphocyte differentiation; up-regulation of lymphocyte differentiation; upregulation of lymphocyte differentiation
Parent terms: is a regulation of lymphocyte differentiation; is a positive regulation of lymphocyte activation; is a positive regulation of leukocyte differentiation
Regulates: positively regulates lymphocyte differentiation
Child terms with annotated genes: positive regulation of natural killer cell differentiation (2); positive regulation of B cell differentiation (10); positive regulation of T cell differentiation (36)
Aspect: biological process
Evidence codes: ISS sequence or structural similarity

Genes annotated directly (1):
- PRKDC (protein kinase, DNA-activated, catalytic subunit): involved in, ISS

Further genes annotated to more specific terms (45):
- A0A8I3NB07
- AMBRA1 (autophagy and beclin 1 regulator 1)
- ANXA1 (annexin A1)
- AP3B1 (adaptor related protein complex 3 subunit beta 1)
- ATP11C (ATPase phospholipid transporting 11C)
- BRD2 (bromodomain containing 2)
- CD27 (CD27 molecule)
- DDRGK1 (DDRGK domain containing 1)
- DUSP10 (dual specificity phosphatase 10)
- EP300 (E1A binding protein p300)
- FOXO3 (forkhead box O3)
- FOXP3 (forkhead box P3)
- GAS6 (growth arrest specific 6)
- GATA3 (GATA binding protein 3)
- GLI3 (GLI family zinc finger 3)
- IHH (Indian hedgehog signaling molecule)
- IL23A (interleukin 23 subunit alpha)
- IL36B (interleukin 36 beta)
- IL4I1 (interleukin 4 induced 1)
- INPP5D (inositol polyphosphate-5-phosphatase D)
- MALT1 (MALT1 paracaspase)
- MMP14 (matrix metallopeptidase 14)
- NFKBIZ (NFKB inhibitor zeta)
- NKAP (NFKB activating protein)
- PCID2 (PCI domain containing 2)
- PCK1 (phosphoenolpyruvate carboxykinase 1)
- PPP2R3C (protein phosphatase 2 regulatory subunit B''gamma)
- PRKCZ (protein kinase C zeta)
- RAG1 (recombination activating 1)
- RARA (retinoic acid receptor alpha)
- RASGRP1 (RAS guanyl releasing protein 1)
- RHOH (ras homolog family member H)
- SART1 (spliceosome associated factor 1, recruiter of U4/U6.U5 tri-snRNP)
- SOCS5 (suppressor of cytokine signaling 5)
- SOX12 (SRY-box transcription factor 12)
- SOX4 (SRY-box transcription factor 4)
- SPI1 (Spi-1 proto-oncogene)
- SYK (spleen associated tyrosine kinase)
- TGFB1 (transforming growth factor beta 1)
- VSIR (V-set immunoregulatory receptor)
- XBP1 (X-box binding protein 1)
- ZAP70 (zeta chain of T cell receptor associated protein kinase 70)
- ZBTB16 (zinc finger and BTB domain containing 16)
- ZBTB7B (zinc finger and BTB domain containing 7B)
- ZMIZ1 (zinc finger MIZ-type containing 1)
